H4 histone acetyltransferase complex
Rattus norvegicus, Gene Ontology annotations

A protein complex which is capable of H4 histone acetyltransferase activity.

Identifier: GO:1902562
Parent terms: is a histone acetyltransferase complex
Child terms with annotated genes: H4/H2A histone acetyltransferase complex (27); NSL complex (11); MSL complex (5)
Aspect: cellular component
Evidence codes: IEA electronic annotation; ISO sequence orthology

Genes annotated directly (3):
- Atf2 (activating transcription factor 2): part of, ISO
- Kansl1 (KAT8 regulatory NSL complex subunit 1): part of, IEA
- Kansl1l (KAT8 regulatory NSL complex subunit 1-like): part of, IEA

Further genes annotated to more specific terms (39):
- Phf20 (PHD finger protein 20)
- Ruvbl2 (RuvB-like AAA ATPase 2)
- Trrap (transformation/transcription domain-associated protein)
- Msl3l2 (male-specific lethal 3-like 2)
- Msl3 (MSL complex subunit 3)
- Msl2 (MSL complex subunit 2)
- Kat8 (lysine acetyltransferase 8)
- Wdr5 (WD repeat domain 5)
- Morf4l2 (mortality factor 4 like 2)
- Epc1 (enhancer of polycomb 1)
- Hcfc1 (host cell factor C1)
- Ep400 (E1A binding protein p400)
- Mcrs1 (microspherule protein 1)
- Yeats4 (YEATS domain containing 4)
- Epc2 (enhancer of polycomb 2)
- Actbl2 (actin, beta-like 2)
- Ogt (O-linked N-acetylglucosamine (GlcNAc) transferase)
- Kansl3 (KAT8 regulatory NSL complex subunit 3)
- Actg1l1 (actin, gamma 1 like 1)
- Mbtd1 (mbt domain containing 1)
- Ing3 (inhibitor of growth family, member 3)
- Actl6b (actin-like 6B)
- Vps72 (vacuolar protein sorting 72 homolog)
- Actl6a (actin-like 6A)
- Kat5 (lysine acetyltransferase 5)
- Actg1 (actin, gamma 1)
- Kansl2 (KAT8 regulatory NSL complex subunit 2)
- Dmap1 (DNA methyltransferase 1-associated protein 1)
- LOC102552318 (actin-like)
- Phf20l1 (PHD finger protein 20-like 1)
- Msl1 (MSL complex subunit 1)
- Actb (actin, beta)
- Mrgbp (MRG domain binding protein)
- Epc2l1 (enhancer of polycomb homolog 2 (Drosophila)-like 1)
- Brd8 (bromodomain containing 8)
- Ruvbl1 (RuvB-like AAA ATPase 1)
- Yeats2 (YEATS domain containing 2)
- Meaf6 (MYST/Esa1-associated factor 6)
- Morf4l1 (mortality factor 4 like 1)
